detection of mechanical stimulus
Gallus gallus, Gene Ontology annotations

The series of events by which a mechanical stimulus is received and converted into a molecular signal.

Identifier: GO:0050982
Parent terms: is a detection of external stimulus; is a detection of abiotic stimulus; is a response to mechanical stimulus
Child terms with annotated genes: detection of muscle stretch (3); detection of mechanical stimulus involved in sensory perception (13)
Aspect: biological process
Evidence codes: IBA biological aspect of ancestor; IEA electronic annotation

Genes annotated directly (2):
- JUP (junction plakoglobin): involved in, IEA
- PECAM1 (platelet and endothelial cell adhesion molecule 1): involved in, IEA

Genes annotated directly: involved in, IBA (6):
- PKD2L2 (polycystin 2 like 2, transient receptor potential cation channel)
- PKDREJ (polycystic kidney disease (polycystin) and REJ homolog (sperm receptor for egg jelly homolog, sea urchin))
- PKD1L2 (polycystin 1 like 2)
- PIEZO1 (piezo type mechanosensitive ion channel component 1)
- PIEZO2 (piezo type mechanosensitive ion channel component 2)
- PKD2L1 (polycystin 2 like 1, transient receptor potential cation channel)

Further genes annotated to more specific terms (16):
TCAP, KCNQ1, LHFPL5, TRPA1, WHRN, TMC2, LOC395944, CSRP3, TMEM120A, TMC1, CHRNA10, KIT, KCNA1, CAV3, TMEM87B, PTPRQ
